Puromycin-sensitive aminopeptidase (NPEPPS)
Therapeutic Target Database, clinical trial target

Gene: NPEPPS
Synonyms: NPEPPS
Class: Peptidase
EC number: EC 3.4.11.14
Function: Aminopeptidase with broad substrate specificity for several peptides. Involved in proteolytic events essential for cell growth and viability. May act as regulator of neuropeptide activity. Plays a role in the antigen-processing pathway for MHC class I molecules. Involved in the N-terminal trimming of cytotoxic T-cell epitope precursors. Digests the poly-Q peptides found in many cellular proteins. Digests tau from normal brain moreefficiently than tau from Alzheimer disease brain.

Drugs by highest clinical status
Phase 2: CHR-2797 (inhibitor)
Investigative: ANTAQ (inhibitor)
